Organism: Caenorhabditis elegans
Source: WormBase phenotype annotations
Further genes annotated only to more specific terms: 852

Genes whose perturbation gives this phenotype (12):
- apx-1 (Anterior pharynx in excess protein 1;Delta-like protein;EGF-like domain-containing protein): (RNAi) WBPaper00034675
- arg-1 (Delta-like protein): (RNAi) WBPaper00034675
- C37A2.t1 (tRNA-Cys): (RNAi) WBPaper00035201
- cye-1 (G1/S-specific cyclin-E): (RNAi) WBPaper00035201
- dsl-5 (Delta-like protein): (RNAi) WBPaper00034675
- ego-1 (RNA-directed RNA polymerase): (allele) WBPaper00004137
- lars-2 (leucine--tRNA ligase): (allele) WBPaper00042265
- mex-3 (Growth-regulating factor;K Homology domain-containing protein): (RNAi) WBPaper00028420
- pro-1 (Pre-rRNA-processing protein pro-1): (allele) WBPaper00034675
- rfs-1 (RAD51-like protein 1): (allele) WBPaper00031859
- T10B5.3 (Small-subunit processome Utp12 domain-containing protein;Utp12 domain-containing protein): (RNAi) WBPaper00036429
- Y75B12B.11 (DUF7808 domain-containing protein): (RNAi) WBPaper00036429

Phenotype: germ cell differentiation variant
Variations in the ability of a relatively unspecialized cell to acquire the specialized features of a mature gamete compared to control.
Identifier: WBPhenotype:0000894
Parent terms: is a gametogenesis variant
Child terms with annotated genes: oogenesis variant (671); no differentiated gametes (236); spermatogenesis variant (86)
